# GO0015078 hydrogen ion transmembrane transporter activity

Organism: Mus musculus
Source: miEAA, miRWalk GO mature

microRNAs (8):
- mmu-miR-425-5p
- mmu-miR-26a-5p
- mmu-miR-17-5p
- mmu-miR-9-5p
- mmu-miR-124-3p
- mmu-miR-19b-3p
- mmu-miR-15a-5p
- mmu-miR-181b-5p
